# cystadenoma

Organism: Danio rerio
Source: Alliance of Genome Resources disease annotations
Evidence codes: IEA electronic annotation

An adenoma that forms a cyst.

Associated genes (1):
- daxx (death domain associated protein): marker via orthology, IEA based on DAXX (Hsa)

Identifier: DOID:2634
Synonyms: cystadenomas; cystoma
Parent terms: is a adenoma; is a Cystic, Mucinous, and Serous Neoplasms
